# embryonic lethality, incomplete penetrance

Organism: Mus musculus
Source: Mouse Genome Informatics, Mammalian Phenotype annotations of single-gene genotypes
Further genes annotated only to more specific terms: 338

the appearance of lower than Mendelian ratios of organisms of a given genotype due to death of some, but not all of the organisms within the embryonic period prior to the completion of organogenesis (Mus: prior to E14)

Genes whose perturbation gives this phenotype (76):
- Prkd1 (protein kinase D1): Prkd1<tm1.1Eno>/Prkd1<tm1.1Eno> PMID:18287012
- Dhcr7 (7-dehydrocholesterol reductase): Dhcr7<tm1Fdp>/Dhcr7<tm2Fdp> PMID:16446309
- Sacm1l (SAC1 suppressor of actin mutations 1-like (yeast)): Sacm1l<Gt(NPX473)Byg>/Sacm1l<Gt(NPX473)Byg> PMID:18480408
- Itgb1 (integrin beta 1 (fibronectin receptor beta)): Itgb1<tm13.1Ref>/Itgb1<tm13.1Ref> PMID:22561348
- Pax3 (paired box 3): Pax3<Sp-5H>/Pax3<Sp-5H>
- Cep57 (centrosomal protein 57): Cep57<em1Jvd>/Cep57<em1Jvd> PMID:30035751; Cep57<em2Jvd>/Cep57<em2Jvd> PMID:30035751
- P3h2 (prolyl 3-hydroxylase 2): P3h2<tm1Hpb>/P3h2<tm1Hpb> PMID:24368846
- Tro (trophinin): Tro<tm1Mfu>/Tro<tm1Mfu> PMID:11804944; Tro<tm1Mfu>/Y PMID:11804944
- Elovl6 (ELOVL fatty acid elongase 6): Elovl6<Gt(OST222498)Lex>/Elovl6<Gt(OST222498)Lex> PMID:17906635
- Becn2 (beclin 2): Becn2<tm1.1Blev>/Becn2<tm1.1Blev> PMID:23954414
- Ds (disorganization): Ds/Ds PMID:13587873
- Nodal (nodal growth differentiation factor): Nodal<tm1Mku>/Nodal<tm1.1Mku> PMID:11311163
- Mettl14 (methyltransferase 14, N6-adenosine-methyltransferase subunit): Mettl14<tm1.2Czhao>/Mettl14<tm1.2Czhao> PMID:29335608
- Cfap276 (cilia and flagella associated protein 276): Cfap276<em2.1Fuxi>/Cfap276<em2.1Fuxi> PMID:32592472
- Ciroz (ciliated left-right organizer protein containing ZP-N domains): Ciroz<tm1b(EUCOMM)Hmgu>/Ciroz<tm1b(EUCOMM)Hmgu> PMID:39753129
- Kmt2b (lysine (K)-specific methyltransferase 2B): Kmt2b<Gena263>/Kmt2b<Gena263> PMID:23826075
- Zfp949 (zinc finger protein 949): Zfp949<tm1Htno>/Zfp949<tm1Htno> PMID:27196371
- Mut1679: Mut1679/Mut1679<+>
- Optn (optineurin): Optn<tm1.2Jda>/Optn<tm1.2Jda> PMID:24244017
- Kmt2c (lysine (K)-specific methyltransferase 2C): Kmt2c<tm1.1Jwle>/Kmt2c<tm1.1Jwle> PMID:17021013
- Prkci (protein kinase C, iota): Prkci<tm2.1(Prkcz)Ltg>/Prkci<tm2.1(Prkcz)Ltg> PMID:23690951
- Tulp3 (TUB like protein 3): Tulp3<tm1Jng>/Tulp3<+> PMID:11406614
- Arl2bp (ADP-ribosylation factor-like 2 binding protein): Arl2bp<em1Visu>/Arl2bp<em1Visu> PMID:31425546
- Porcn (porcupine O-acyltransferase): Porcn<tm1.2Vdv>/Porcn<+> PMID:22412863
- Fanci (Fanconi anemia, complementation group I): Fanci<tm1.1Itl>/Fanci<tm1.1Itl> PMID:31219578
- ptd (palate-tail-digits abnormality): ptd/Y PMID:2230077; ptd/ptd PMID:2230077
- Rpl24 (ribosomal protein L24): Rpl24<Bst>/Rpl24<+> PMID:10049578
- Ankfy1 (ankyrin repeat and FYVE domain containing 1): Ankfy1<Gt(RRE069)Byg>/Ankfy1<Gt(RRE069)Byg> PMID:28123425
- Aifm1 (apoptosis-inducing factor, mitochondrion-associated 1): Aifm1<tm2.1Pngr>/Aifm1<+> PMID:16788063
- Dnd1 (DND microRNA-mediated repression inhibitor 1): Dnd1<tm1Na>/Dnd1<+> PMID:23773267
- Pax6 (paired box 6): Pax6<Sey-2H>/Pax6<+>
- Itga7 (integrin alpha 7): Itga7<tm1Burk>/Itga7<tm1Burk> PMID:22798625
- Kif18a (kinesin family member 18A): Kif18a<gcd2>/Kif18a<gcd2> PMID:16822657
- Npr2 (natriuretic peptide receptor 2): Npr2<slw>/Npr2<slw> PMID:17728275
- Rcor1 (REST corepressor 1): Rcor1<tm2.2Gman>/Rcor1<tm2.2Gman> PMID:24652990
- Armc5 (armadillo repeat containing 5): Armc5<tm1Stra>/Armc5<tm1Stra> PMID:28911199
- Mut1293: Mut1293/Mut1293
- Foxp2 (forkhead box P2): Foxp2<tm1Momo>/Foxp2<tm1Momo> PMID:18287060
- Ph (patch deletion region): Ph<e>/Ph<e> PMID:863250
- Fktn (fukutin): Fktn<tm1Kcam>/Fktn<tm1Kcam> PMID:22922256
- Zfp42 (zinc finger protein 42): Zfp42<Gt(XB238)Byg>/Zfp42<Gt(XB238)Byg> PMID:21233130
- Calm1 (calmodulin 1): Calm1<em1Allg>/Calm1<+> PMID:37589122
- Tgfbrap1 (transforming growth factor, beta receptor associated protein 1): Tgfbrap1<tm1Gsk>/Tgfbrap1<tm1Gsk> PMID:20961651
- Rragc (Ras-related GTP binding C): Rragc<em1Efe>/Rragc<em1Efe> PMID:34260908
- Pgm1 (phosphoglucomutase 1): Pgm1<em1Laik>/Pgm1<+> PMID:31077402
- Trp63 (transformation related protein 63): Trp63<tm1.1Elrf>/Trp63<tm1.1Elrf> PMID:19570515
- F2 (coagulation factor II): F2<tm1Jes>/F2<tm1Jes> PMID:9636196
- Dnajc24 (DnaJ heat shock protein family (Hsp40) member C24): Dnajc24<m1Jkn>/Dnajc24<m1Jkn> PMID:18765564
- Vps39 (VPS39 HOPS complex subunit): Vps39<tm1Gsk>/Vps39<tm1Gsk> PMID:20961651
- Pgap6 (post-glycosylphosphatidylinositol attachment to proteins 6): Pgap6<tm1Osb>/Pgap6<tm1Osb> PMID:27881714
- Mib2 (mindbomb E3 ubiquitin protein ligase 2): Mib2<tm1Art>/Mib2<tm1Art> PMID:17987667
- Rela (Rela proto-oncogene, NFKB subunit): Rela<tm1.1Gho>/Rela<tm1.1Gho> PMID:18408078
- Kif4 (kinesin family member 4): Kif4<em1Noh>/Y PMID:36482480
- Wdr48 (WD repeat domain 48): Wdr48<Gt(CSD197)Byg>/Wdr48<Gt(CSD197)Byg> PMID:24001775
- Aggf1 (angiogenic factor with G patch and FHA domains 1): Aggf1<Gt(PT036)Byg>/Aggf1<+> PMID:27522498; Aggf1<tm1Qkw>/Aggf1<+> PMID:27522498
- Il6st (interleukin 6 signal transducer): Il6st<tm3Thir>/Il6st<tm3Thir> PMID:10661409
- Foxn3 (forkhead box N3): Foxn3<Gt(XE749)Byg>/Foxn3<Gt(XE749)Byg> PMID:20691664
- avc3: avc3/avc3 PMID:20511334
- Hmces (5-hydroxymethylcytosine (hmC) binding, ES cell specific): Hmces<em1Dfel>/Hmces<em1Dfel> PMID:29020633; Hmces<em1Dfel>/Hmces<+> PMID:29020633; Hmces<em2Dfel>/Hmces<em2Dfel> PMID:29020633; 1 more
- Lfng (LFNG O-fucosylpeptide 3-beta-N-acetylglucosaminyltransferase): Lfng<tm1Rjo>/Lfng<tm1Rjo> PMID:19217325
- Ino80 (INO80 complex subunit): Ino80<tm1.1Schg>/Ino80<tm1.1Schg> PMID:23979016
- Mta2 (metastasis-associated gene family, member 2): Mta2<tm1.1Yzha>/Mta2<tm1.1Yzha> PMID:18353770; Mta2<tm1a(EUCOMM)Wtsi>/Mta2<tm1a(EUCOMM)Wtsi> PMID:31036553
- Elmo2 (engulfment and cell motility 2): Elmo2<tm1a(EUCOMM)Hmgu>/Elmo2<tm1a(EUCOMM)Hmgu> PMID:36400788
- Gtf2i (general transcription factor II I): Gtf2i<tm1Vcam>/Gtf2i<tm1Vcam> PMID:20403157
- Sox18 (SRY (sex determining region Y)-box 18): Sox18<Ragl>/Sox18<Ragl> PMID:12748961
- Slx4 (SLX4 structure-specific endonuclease subunit): Slx4<tm1.2Jrou>/Slx4<tm1.2Jrou> PMID:24076219
- Mad2l2 (MAD2 mitotic arrest deficient-like 2): Mad2l2<repro22>/Mad2l2<repro22> PMID:24356953
- 1700021F13Rik (RIKEN cDNA 1700021F13 gene): 1700021F13Rik<em1Smoc>/1700021F13Rik<em1Smoc> PMID:36318802
- Palb2 (partner and localizer of BRCA2): Palb2<tm1.2Dli>/Palb2<tm1.2Dli> PMID:23657012
- Ccn3 (cellular communication network factor 3): Ccn3<tm1Cabo>/Ccn3<+> PMID:18289368; Ccn3<tm1Cabo>/Ccn3<tm1Cabo> PMID:18289368
- Stip1 (stress-induced phosphoprotein 1): Stip1<tm1.2Mamp>/Stip1<tm1.2Mamp> PMID:23729591
- Pik3cb (phosphatidylinositol-4,5-bisphosphate 3-kinase catalytic subunit beta): Pik3cb<tm1.1Bvan>/Pik3cb<tm1.1Bvan> PMID:18544649; Pik3cb<tm1.1Jdo>/Pik3cb<tm1.1Jdo> PMID:23706742
- Zfp296 (zinc finger protein 296): Zfp296<tm1Miya>/Zfp296<tm1Miya> PMID:28963472
- Tmem107 (transmembrane protein 107): Tmem107<schlei>/Tmem107<schlei> PMID:22698544
- Tbx3 (T-box 3): Tbx3<tm1.1Moon>/Tbx3<tm1.1Moon> PMID:22203979
- Hic2 (hypermethylated in cancer 2): Hic2<Gt(E225A08)1.2Wrst>/Hic2<Gt(E225A08)1.2Wrst> PMID:24748541

Identifier: MP:0011102
Synonyms: partial embryonic lethality
Parent terms: is a embryonic lethality; is a prenatal lethality prior to heart atrial septation, incomplete penetrance
Child terms with annotated genes: embryonic lethality during organogenesis, incomplete penetrance (264); embryonic lethality prior to tooth bud stage, incomplete penetrance (101)
